# MAFA (MAF bZIP transcription factor A)

Organism: Homo sapiens
Source: ChEA3 tissue library, skin
Content: genes co-expressed with the factor in samples of this tissue

Co-expressed genes (300):
PTF1A, EEF1A2, NWD2, CCK, ACTR3BP4, RP11-432M8.13, PRAMEF8, NEU1, OVOL1, HSPA1B, PRAMEF2, H3P16, OR14I1, GADD45B, RP11-432M8.8, TPPP2, ARC, HSPH1, HLA-W, SLC25A25, MBD3L2, SCX, RP11-432M8.9, RP11-118B18.3, NKX1-1,
IFNL4, GALR3, PRAMEF7, TEX12, OASL, CRB3, DENND1C, ACTR3BP5, C7orf57, PRR35, TNRC18P1, PRAMEF15, ATF3, PRAMEF11, HLA-C, GSX2, VN1R69P, LDC1P, KCTD5, PNP, TRIM43B, IL20, DNAJB1, NPPC, SDR9C7,
SYCN, UBE2SP2, DHDH, AP000322.53, CH507-396I9.3, CLDN4, PRAMEF34P, PRAMEF4, RPEP6, RELT, LEUTX, THOP1, TNFSF9, HNRNPA1P27, ATG2A, FAM90A27P, KCNK1, SPINK1, HCG4P11, KRT23, CDC34, DUSP8, GTPBP1, ACHE, RP11-351I21.7,
GADD45G, PRAMEF5, ZMYND19, HSPA1A, ARL5B, PPP1R15A, VWA5B2, HES4, DEDD2, AC091813.2, FBXW4P1, THAP12P3, KB-1410C5.1, GET4, OGDH, RP11-142C4.4, H1-10, MBD3L3, DOHH, LL0XNC01-131B10.2, PRAMEF9, NEUROG1, HLA-H, EPOP, HMX1,
LRWD1, MAFG, ILRUN, TMEM151A, OACYLP, ZNF57, SMCR8, RP11-162O14.1, RP11-162O14.2, MARK2P6, PMAIP1, RP11-18M17.1, TOR1B, PRAMEF33, FGF19, PLPPR5, CBARP, RP11-314N13.10, ABHD16B, EIF4HP2, BAHD1, HLA-B, MARK2P8, PYDC1, ENO2,
UPF1, RELL2, CCNA1, RNF223, PRAMEF27, HCG4, C2CD4C, AC007192.4, SDCBP2, CHRM4, KLHL21, RP11-432M8.12, MBD3L4, CTD-2410N18.5, CACNG6, TNFRSF12A, DEFB103A, RP11-490H24.5, PHLDA2, HMX3, NOMO2, AAMP, IRF7, BSG, MTCH1,
KDM5C, LONP1, PSMD3, CKB, HBZP1, JUN, YRDC, RP11-342M1.7, PLCXD2, NPTXR, MYCT1, EIF4A3, SIRT1, LLNLR-271C9.1, NLRP10, KBTBD8, MT3, SHISA8, FCHSD1, NFKB2, DHX37, TRAF4, RP11-22N12.2, TLX3, FAM222A,
FBXL19, XKRX, RRAD, AP000568.2, IFIT2, HCN2, STX3, SLC3A2, MCOLN1, RP4-717M23.2, CSRNP1, IER5, RASGEF1B, TRIM49D2, MAFK, RASD1, UBA1, DGCR2, RNF40, TBC1D3P7, FKBP15, AC079325.5, KCNJ4, TAF4B, DEFB103B,
HSPB8, ICAM5, GABRQ, SLC4A11, INSM2, PLCXD1, TCF15, MBD1, VCP, SLC10A6, CHMP4BP1, ALPG, THOC6, AP1B1, AOC2, CLUH, FAM90A28P, CTB-25J19.1, ANAPC2, H2AC2P, TPRA1, PABPC1P7, TUBB2A, HSPA6, PRAMEF20,
SLC6A14, KCNG2, CST4, GLA, UBB, GRIN1, UBE2M, PRAMEF6, KCNH3, CYMP, HBA2, RNASE7, RP11-265D19.6, ST13P12, TIGD3, ZNF212, LSMEM1, CPLX1, H2AC25, HCG4B, TPRN, GALR2, SSTR5, RP11-1070B7.2, GMEB2,
SGTA, GSN, ARL14, KLHL25, RSAD2, PITPNM1, CLPTM1, RTN4R, NRARP, KCTD11, ARVCF, RNF224, H1-0, FOXO1B, RPN1, UQCRFS1, SDF4, EIF3B, TELO2, WNT9A, RP13-177J6.1, RP13-177J6.2, ITPKC, TAF1D, GNAS,
ZMYND15, PTP4A3, DAZAP1, ACP7, NCDN, RP11-95M15.2, ZNF165, VGLL2, AKAP8L, TBL3, ACO2, UBE2S, RP11-132A1.6, PRAMEF12, PPP6R1, TRH, UBQLN1, LCE3E, SERTAD1, RP11-689E3.2, C19orf81, TUFM, EEF2, NEURL4, ALYREF
